abnormal pericardium development
Mus musculus, Mouse Genome Informatics, Mammalian Phenotype annotations of single-gene genotypes

any anomaly in the process whose specific outcome is the progression of the pericardium over time, from its formation to the mature structure

Identifier: MP:0031587
Synonyms: abnormal pericardial development
Parent terms: is a abnormal heart development; is a abnormal pericardium morphology
Child terms with annotated genes: abnormal epicardium development (4)

Genes whose perturbation gives this phenotype (3):
- Csnk2a1 (casein kinase 2, alpha 1 polypeptide): Csnk2a1<tm1Dcs>/Csnk2a1<tm1Dcs> PMID:17954558
- Pten (phosphatase and tensin homolog): Pten<tm1.1Hwu>/Pten<tm1.1Hwu> PMID:16818619
- Osr1 (odd-skipped related transcription factor 1): Osr1<tm1Jian>/Osr1<tm1Jian> PMID:16223478

Further genes annotated to more specific terms (4):
- Ep300 (E1A binding protein p300)
- Flrt2 (fibronectin leucine rich transmembrane protein 2)
- Itga4 (integrin alpha 4)
- Zfp36l1 (zinc finger protein 36, C3H type-like 1)
